GO term: response to pH
Species: Sus scrofa
Database: Gene Ontology annotations
Description: Any process that results in a change in state or activity of a cell or an organism (in terms of movement, secretion, enzyme production, gene expression, etc.) as a result of a pH stimulus. pH is a measure of the acidity or basicity of an aqueous solution.
Identifier: GO:0009268
Parent terms: is a response to abiotic stimulus
Child terms with annotated genes: response to alkaline pH (2); response to acidic pH (16); cellular response to pH (18)
Aspect: biological process
Evidence codes: IEA electronic annotation

Genes annotated directly (1):
- HVCN1 (hydrogen voltage gated channel 1): involved in, IEA

Further genes annotated to more specific terms (21):
- ACER1 (alkaline ceramidase 1)
- CTSS (cathepsin S)
- GJA1 (gap junction protein alpha 1)
- GNAQ (G protein subunit alpha q)
- GPLD1 (glycosylphosphatidylinositol specific phospholipase D1)
- GPR151 (G protein-coupled receptor 151)
- GPR31 (G protein-coupled receptor 31)
- GPR4 (G protein-coupled receptor 4)
- GPR65 (G protein-coupled receptor 65)
- GPR68 (G protein-coupled receptor 68)
- HYAL1 (hyaluronidase 1)
- INSRR (insulin receptor related receptor)
- KCNK3 (potassium two pore domain channel subfamily K member 3)
- KCNK4 (potassium two pore domain channel subfamily K member 4)
- KCNK9 (potassium two pore domain channel subfamily K member 9)
- PKD2L1 (polycystin 2 like 1, transient receptor potential cation channel)
- SCNN1A (sodium channel epithelial 1 subunit alpha)
- SCNN1B (sodium channel epithelial 1 subunit beta)
- SCNN1G (sodium channel epithelial 1 subunit gamma)
- SLC9A1 (solute carrier family 9 member A1)
- TRPV1 (transient receptor potential cation channel subfamily V member 1)
